protein-energy malnutrition
Drosophila melanogaster, Alliance of Genome Resources disease annotations

A nutritional deficiency disease that is characterized by inadequate dietary protein and calories, which can have profound systemic effects including decreased metabolism, altered tissue distribution, compromised immunity, and impaired growth, and has material basis in dietary deprivation.

Identifier: DOID:11801
Synonyms: protein calorie malnutrition; protein-energy malnutritions
Parent terms: is a nutritional deficiency disease; is a Protein Deficiency
Evidence codes: IEA electronic annotation

Associated genes (8):
- Cyp4g1 (Cytochrome P450 4g1): marker via orthology, IEA based on Cyp19a1 (Rno)
- COX4L (Cytochrome c oxidase subunit 4-like): marker via orthology, IEA based on Cox4i1 (Rno)
- Cyp4p1 (Cytochrome P450 4p1): marker via orthology, IEA based on Cyp19a1 (Rno)
- CG34448 (uncharacterized protein): implicated via orthology, IEA based on Lipc (Rno)
- Cyp4d1 (Cytochrome P450 4d1): marker via orthology, IEA based on Cyp19a1 (Rno)
- Cyp4d2 (Cytochrome P450 4d2): marker via orthology, IEA based on Cyp19a1 (Rno)
- Cyp312a1 (Cytochrome P450 312a1): marker via orthology, IEA based on Cyp19a1 (Rno)
- Cyp4ad1 (Cytochrome P450 4ad1): marker via orthology, IEA based on Cyp19a1 (Rno)
